GO term: RNA polymerase I preinitiation complex assembly
Species: Sus scrofa
Database: Gene Ontology annotations
Description: The formation of a large multiprotein-DNA complex that self-assembles on gene promoter through the sequential recruitment of the general initiation factors that compose the preinitiation complex (PIC) (which includes including UBF, SL1, RRN3 and TBP in human). The PIC engages RNA polymerase I on its DNA template strand and sparks polymerization of the first few RNA nucleotides.
Identifier: GO:0001188
Synonyms: RNA polymerase I transcriptional preinitiation complex assembly
Parent terms: is a transcription preinitiation complex assembly; part of transcription initiation at RNA polymerase I promoter
Aspect: biological process
Evidence codes: IBA biological aspect of ancestor; IEA electronic annotation

Genes annotated directly (1):
- POLR1E (RNA polymerase I subunit E): involved in, IBA

Genes annotated directly: involved in, IEA (7):
SMARCB1, SMARCA4, F1STP6, TAF1B, RRN3, TAF1C, A0A286ZYL9
